# ratio

Organism: Homo sapiens
Source: Harmonizome dataset GeneRIF Biological Term Annotations
Set type: biological term
Association: gene-biological term associations from literature-supported statements describing functions of genes
Measurement: association by literature curation

Genes (731):
ABCA1, ABCB1, ABCC1, ABCC2, ABCC9, ABCG2, ABL1, ACE, ACE2, ACP1, ACVRL1, ADAM10, ADAM12, ADAM33, ADAMTS13, ADIPOQ, ADIPQTL2, ADM, ADRB2, ADRB3, AFF1, AFP, AGER, AGO3, AGT,
AGTR1, AHCY, AHR, AHRR, AHSG, AHSP, AKAP13, AKR1C1, AKR1C3, AKT1, ALAD, ALB, ALDH2, ALPL, AMELX, ANGPT1, ANGPT2, ANKH, APEX1, APOA1, APOA4, APOA5, APOB, APOC2, APOC3,
APOE, APOH, APP, APTX, AQP4, AR, ARHGDIA, ARMS2, ARSG, ARX, AS3MT, ASIP, ASPN, ATG16L1, ATN1, ATOH7, ATP1A2, ATP5F1A, ATXN7, AVP, B4GALNT2, BAG1, BAX, BCL2, BCL2L1,
BCR, BDKRB1, BDKRB2, BDNF, BGLAP, BHMT, BID, BIN1, BIRC5, BLK, BLM, BLTP3A, BMI1, BMP4, BRAF, BRCA1, BRCA2, C3, C4B, CA3, CACNA1C, CALB2, CALM1, CAPN2, CAPN7,
CASP3, CASP8, CASP9, CASR, CAT, CBL, CBLB, CCL2, CCL3L1, CCL5, CCN2, CCN3, CCND2, CCR2, CCR4, CD14, CD163, CD177, CD19, CD28, CD34, CD38, CD4, CD44, CD55,
CD68, CD8A, CDA, CDH1, CDK4, CDK5R1, CDKN1A, CDKN2A, CDKN2B, CDKN2B-AS1, CEACAM1, CEACAM5, CEBPA, CETP, CFH, CFTR, CHEK2, CHGA, CHI3L1, CHKB, CHRNA3, CHRNA5, CHST3, CLU, CNR1,
CNTF, COBLL1, COL18A1, COL1A1, COL1A2, COL2A1, COL3A1, COLEC10, COLEC11, COMT, COP1, CP, CPT1B, CR1, CRABP1, CRHR1, CRHR2, CRKL, CRP, CRYAB, CSF1, CSK, CST3, CTCF, CTCFL,
CXCL12, CXCL8, CXCR3, CYBA, CYP11B1, CYP11B2, CYP17A1, CYP19A1, CYP27B1, CYP2A6, CYP2B6, CYP2C19, CYP2C8, CYP2C9, CYP2D6, CYP3A4, CYP3A5, CYP46A1, CYP4F3, DCK, DCN, DDC, DEFA6, DEFB1, DKK1,
DNMT1, DNMT3A, DNMT3B, DPP4, DPYD, DRD2, DRD4, DST, EDN1, EDN3, EDNRA, EDNRB, EFHC1, EFNB2, EGF, EGFR, EIF2AK2, EIF3F, EIF4E, EIF4EBP1, ELAC2, ELANE, ELAVL1, ELN, EMP1,
ENG, ENO2, EP400, EPAS1, EPO, ERBB2, ERBB4, ERCC1, ERCC2, ERO1A, ERRFI1, ESR1, ESR2, ETF1, ETS2, ETV6, F10, F11, F2, F2RL1, F3, F5, F8, F9, FABP2,
FABP6, FADS2, FANCA, FAS, FASLG, FASN, FCER2, FCGR2A, FCGR2B, FCRL3, FGF23, FGG, FKBP4, FKBP5, FLT1, FLT3, FLT4, FMR1, FOLH1, FOLR1, FOXP3, FSHR, FTH1, FTO, FUT2,
FUT6, GATA3, GCG, GCH1, GCK, GGT1, GH1, GHRL, GIMAP5, GJA5, GLA, GLS, GOT1, GPT, GPX1, GRB14, GREM1, GSK3B, GSTM1, GSTP1, GSTT1, GZMB, HAMP, HAVCR1, HAVCR2,
HBA1, HBA2, HBB, HEXD, HFE, HGF, HIF1A, HK1, HLA-C, HLA-DPA1, HLA-DQB1, HLA-DRB1, HLA-DRB4, HMGA1, HOXA9, HOXC8, HP, HSD11B1, HSD11B2, HSD17B1, HSD17B2, HSD3B1, HSD3B2, HSPB8, HSPBP1,
HTR2A, HTR2C, HTR3A, HTR3B, HTRA1, IAPP, ICAM1, ID1, ID4, IDH3B, IDO1, IFIH1, IFNG, IFNL3, IGF1, IGF1R, IGFBP1, IGFBP3, IGK, IGL, IL10, IL10RA, IL11, IL13, IL16,
IL17A, IL18, IL1A, IL1B, IL1RN, IL2, IL20, IL23R, IL2RA, IL32, IL4, IL4R, IL5, IL6, IL6R, IL6ST, INHBA, INS, INSL3, INSR, IP6K1, IRAK4, IRS1, IRS2, ITGA5,
ITGAM, ITPA, JAK2, JAZF1, JTB, JUN, KAT5, KCNE2, KCNJ11, KCNJ2, KCNJ8, KDR, KEAP1, KHDRBS1, KIF1B, KIR2DS1, KIT, KLF2, KLF6, KLK3, KRAS, KRT18, L1CAM, LAMB3, LAMC2,
LCAT, LCN2, LDLR, LEF1, LEP, LEPQTL1, LEPR, LIN28B, LIPC, LMF1, LMNA, LPA, LPL, LRP8, LRRK2, LSP1, LTA4H, LYN, LYPLAL1, MAD2L1, MAGEA2, MAOA, MAOB, MAP4, MAP7,
MAPK1, MAPK14, MAPK3, MAPK8, MAPT, MAT1A, MB, MBD2, MBL2, MC1R, MCL1, MDM2, ME2, MECP2, MGP, MICA, MICB, MIR107, MIR10B, MIR126, MIR17, MIR203A, MIR21, MIR210, MIR212,
MIR221, MIR222, MIR29B1, MIR30E, MIRLET7A3, MLLT10, MMP1, MMP13, MMP2, MMP3, MMP8, MMP9, MPO, MRC1, MRTFA, MSH2, MTHFR, MTNR1A, MTOR, MTR, MTRR, MUC16, MUC2, MUC3A, MUC5B,
MYC, MYO5C, MYO7A, NAMPT, NCOR2, NDRG2, NDUFA1, NEWENTRY, NF1, NFATC2, NFE2L2, NFIC, NFKB1, NHERF1, NIP7, NME8, NMRAL1, NOD2, NODAL, NOS2, NOS3, NOTCH1, NPHS2, NPM1, NPPB,
NQO1, NR1H2, NR1H3, NR1H4, NR2E3, NR3C1, NR3C2, NRG1, NT5C2, NTRK2, NUCKS1, NUDT15, OGG1, OPN3, OSM, OTUB1, P2RX7, PABPN1, PAG1, PARP1, PCGF2, PCSK2, PCSK9, PDGFB, PDHX,
PDIA2, PFN1, PGA3, PGC, PGF, PGR, PIGC, PIGF, PIK3CA, PIK3CB, PIK3CD, PIK3CG, PITX2, PKM, PLA2G7, PLAC4, PLAT, PLAU, PLAUR, PLIN1, PLTP, PMAIP1, POLG, POLH, POLR1H,
PON1, PON2, PON3, POU2AF1, PPARA, PPARD, PPARG, PRDM1, PRKAR1A, PRKAR2B, PRL, PRLR, PRM1, PRM2, PROC, PROCR, PRPS1, PRSS8, PSEN1, PSEN2, PSMA6, PTEN, PTGS1, PTGS2, PTH,
PTH1R, PTPA, PTPN22, RAF1, RASGRP1, RBP4, RELA, RELN, REN, RET, RETN, RHO, RHOBTB2, RIGI, RIPK3, ROR2, RPS6, RPS6KA1, RPS6KB1, RS1, RUNX1, S100A12, S100B, SCD, SCGB3A2,
SCN5A, SCT, SELE, SELL, SERPINA3, SERPINB4, SERPINE1, SERPINF1, SFTPA1, SGTA, SHBG, SIAE, SIRT1, SIRT2, SLC11A1, SLC12A2, SLC12A5, SLC17A7, SLC23A2, SLC2A9, SLC32A1, SLC5A5, SLC5A7, SLC6A4, SLCO1B3,
SLFN12, SMAD4, SMAD5, SMOC1, SMS, SNCA, SNRPE, SNTA1, SOCS3, SOD1, SOST, SP1, SP3, SPAST, SPINT1, SPP1, SRD5A2, SREBF1, SRSF1, SSTR2, ST14, STAB1, STAT3, STAT4, STAT5B,
STIM1, STIM2, STK11, STMN1, SULT2A1, SYK, TAC3, TACR3, TADA1, TBX15, TBX21, TCF7L2, TF, TFPI, TFPI2, TFPT, TG, TGFB1, TGFBR1, TGFBR2, TIMP1, TIMP2, TLR4, TLR8, TLR9,
TM4SF1, TNF, TNFRSF11A, TNFRSF11B, TNFSF10, TNFSF11, TNFSF12, TNFSF13B, TNFSF15, TNIP1, TOP1, TOP2A, TP53, TP63, TRA, TRAF1, TRIAP1, TRPC1, TRPM1, TRPM7, TSC1, TTR, TUBB2B, TXN, TXNIP,
TYK2, TYMS, UCN3, UCP1, UCP2, UCP3, UGT1A1, UGT1A6, UGT1A7, UGT1A8, UGT1A9, UGT2B17, UGT2B7, UMPS, VCAM1, VEGFA, VEGFC, VIM, VKORC1, VWF, WARS1, WNT16, WT1, WWOX, XAF1,
XIAP, XRCC1, ZBTB7A, ZFHX3, ZNRF3, ZPR1
